Organism: Homo sapiens
Source: DSigDB
Evidence: approved drug, PubChem bioassay activity

Targets (1):
- SENP8 (SUMO peptidase family member, NEDD8 specific)

Compound: L-carnitine
